# BAMINERCEPT ALFA

Organism: Homo sapiens
Source: DGIdb

Targets (4):
- LTA (lymphotoxin alpha): inhibitor; ChEMBL, TdgClinicalTrial
- LTB (lymphotoxin beta): inhibitor; ChEMBL, TdgClinicalTrial
- LTBR (lymphotoxin beta receptor): TTD
- TNFSF14 (TNF superfamily member 14): inhibitor; ChEMBL, TdgClinicalTrial
